Ehlers-Danlos syndrome kyphoscoliotic type 2
Caenorhabditis elegans, Alliance of Genome Resources disease annotations

An Ehlers-Danlos syndrome that is characterized by severe muscle hypotonia at birth, progressive scoliosis, joint hypermobility, hyperelastic skin, myopathy, sensorineural hearing impairment, and normal pyridinoline excretion in urine and that has material basis in homozygous or compound heterozygous mutation in the FKBP14 gene on chromosome 7p15.

Identifier: DOID:0080735
Synonyms: EDSKMH; EDSKSCL2; Ehlers-Danlos syndrome with progressive kyphoscoliosis, myopathy, and hearing loss
Parent terms: is a autosomal recessive disease; is a muscular disease; is a Ehlers-Danlos syndrome; is a Hearing Loss; is a Kyphoscoliosis
Evidence codes: IEA electronic annotation

Associated genes (1):
- fkb-7 (peptidylprolyl isomerase): implicated via orthology, IEA based on FKBP14 (Hsa)
